Van Buchem disease
Homo sapiens, DisGeNET, curated associations

UMLS: C0432272
Class: Disease or Syndrome

Associated genes (17):
- SOST (sclerostin): score 0.90; CTD, GENOMICS_ENGLAND, ORPHANET; 1 papers
- LRP5 (LDL receptor related protein 5): score 0.33; ORPHANET; 1 papers
- BCL2 (BCL2 apoptosis regulator): score 0.30; CTD; 1 papers
- COL2A1 (collagen type II alpha 1 chain): score 0.30; CTD; 1 papers
- COL9A1 (collagen type IX alpha 1 chain): score 0.30; CTD; 2 papers
- COL11A1 (collagen type XI alpha 1 chain): score 0.30; CTD; 1 papers
- FLNA (filamin A): score 0.30; CTD; 1 papers
- FLT1 (fms related receptor tyrosine kinase 1): score 0.30; CTD; 1 papers
- GLB1 (galactosidase beta 1): score 0.30; CTD; 1 papers
- HSPG2 (heparan sulfate proteoglycan 2): score 0.30; CTD; 2 papers
- KDR (kinase insert domain receptor): score 0.30; CTD; 1 papers
- TRAPPC2 (trafficking protein particle complex subunit 2): score 0.30; CTD; 0 papers
- VEGFA (vascular endothelial growth factor A): score 0.30; CTD; 1 papers
- CHST3 (carbohydrate sulfotransferase 3): score 0.30; CTD; 1 papers
- ADAMTSL2 (ADAMTS like 2): score 0.30; CTD; 1 papers
- DLL3 (delta like canonical Notch ligand 3): score 0.30; CTD; 1 papers
- TRPV4 (transient receptor potential cation channel subfamily V member 4): score 0.30; CTD; 1 papers
